Relations of Homo sapiens CCDC141 in MSigDB transcription factor motif sets, through Pathway Commons

CCDC141 has its expression controlled by JUN; NR1H4; POU2F1.